U6 snRNA (adenine-(43)-N(6))-methyltransferase activity (GO:0120048)
Homo sapiens, miEAA, GO Annotations indirect mature

microRNAs (24):
hsa-miR-193b-3p hsa-miR-6777-3p hsa-miR-1260a hsa-miR-92a-3p hsa-miR-3941 hsa-miR-362-3p hsa-miR-4643 hsa-miR-1260b hsa-miR-3156-3p hsa-miR-423-3p hsa-miR-603 hsa-miR-4436b-5p hsa-miR-3119 hsa-miR-26b-5p hsa-miR-876-5p hsa-miR-188-3p hsa-miR-3692-3p hsa-miR-329-3p hsa-miR-3167 hsa-miR-627-3p hsa-miR-8485 hsa-miR-587 hsa-miR-6509-3p hsa-miR-1178-3p
